Relations of Homo sapiens NDRG3 in MSigDB transcription factor motif sets, through Pathway Commons

NDRG3 has its expression controlled by CDX2; IRF8; MEF2A; NFE2; NRF1; YY1; ZEB1.